Phenotype: regulation of fibrinolysis
Species: Danio rerio
Database: ZFIN single-gene phenotypes, by affected structure or process
Description: Any process that modulates the frequency, rate or extent of fibrinolysis, an ongoing process that solubilizes fibrin, resulting in the removal of small blood clots.
Identifier: GO:0051917
Parent terms: is a regulation of blood coagulation
Regulates: regulates fibrinolysis
Aspect: biological process

Genes whose perturbation gives this phenotype (1):
- runx1 (RUNX family transcription factor 1): (disrupted) runx1<hg1/hg1> ZDB-PUB-200429-4
